Organism: Caenorhabditis elegans
Source: WormBase anatomy annotations

Genes expressed here (1):
- dbl-1 (Protein dbl-1): WBPaper00003401

Structure: SPso3L
Socket of male copulatory spicule
Identifier: WBbt:0004954
Parent terms: is a SPsoL
